central nervous system neuron axonogenesis
Homo sapiens, Harmonizome dataset GO Biological Process Annotations 2015

Generation of a long process from a neuron whose cell body resides in the central nervous system. The process carries efferent (outgoing) action potentials from the cell body towards target cells. (Gene Ontology, GO_0021955)

Link: http://amigo.geneontology.org/amigo/term/GO:0021955
Set type: biological process

Genes (29):
EPHB2 SPTBN4 NDEL1 ATG7 DCX MYCBP2 CDH11 PTK2 NR2E1 PTEN PRDM8 EPHB1 PHOX2B DCLK1 CHRNB2 GLI2 EPHA4 PAFAH1B1 BHLHE22 FBXO45 NFIB NR4A2 DCC TSKU TCTN1
ARHGEF28 EPHB3 SZT2 PLXNA4
